regulation of blood vessel endothelial cell migration
Canis lupus familiaris, Gene Ontology annotations

Any process that modulates the frequency, rate or extent of the migration of the endothelial cells of blood vessels.

Identifier: GO:0043535
Parent terms: is a regulation of endothelial cell migration
Regulates: regulates blood vessel endothelial cell migration
Child terms with annotated genes: positive regulation of blood vessel endothelial cell migration (26); negative regulation of blood vessel endothelial cell migration (19); regulation of cell migration involved in sprouting angiogenesis (23)
Aspect: biological process
Evidence codes: IBA biological aspect of ancestor; IEA electronic annotation

Genes annotated directly (3):
- EPHA2 (EPH receptor A2): involved in, IEA
- PRCP (prolylcarboxypeptidase): involved in, IBA; IEA
- SH3BP1 (SH3 domain binding protein 1): involved in, IEA

Further genes annotated to more specific terms (41):
SP1, PDCD10, ANGPT2, MMRN1, TBXA2R, TGFBR3, PDGFB, APOE, RHOJ, AKT3, ANXA1, TGFB1, ATP2B4, ITGB1BP1, GREM1, HIF1A, ANGPT4, VASH1, VEGFA, MMRN2, FGFBP1, STAT5A, SPRED1, HMGB1, HMOX1,
NOTCH1, ABL1, DLL4, PLCG1, GATA2, MEOX2, PDPK1, FOXC2, TNF, THBS1, PIK3C2A, PRKD2, SRPX2, ANGPT1, RGCC, P2RX4
